# Entpd1

Organism: Mus musculus
Source: miEAA, miRTarBase mature

microRNAs (10):
mmu-miR-1187 mmu-miR-1198-5p mmu-miR-466a-5p mmu-miR-466d-5p mmu-miR-466e-5p mmu-miR-466i-5p mmu-miR-466k mmu-miR-466l-5p mmu-miR-466p-5p mmu-miR-511-3p
